Organism: Danio rerio
Source: Gene Ontology annotations
Aspect: cellular component
Evidence codes: IEA electronic annotation

Genes annotated directly (1):
- snd1 (staphylococcal nuclease and tudor domain containing 1): part of, IEA

Further genes annotated to more specific terms (22):
- ago3a (argonaute RISC catalytic component 3a)
- mir196c (microRNA 196c)
- dicer1 (dicer 1, ribonuclease III)
- si:ch211-233f10.7
- mir199-3a (microRNA 199-3a)
- tarbp2 (TAR (HIV) RNA binding protein 2)
- si:dkey-87o1.3
- si:ch211-132d3.4 (si:ch211-132d3.4)
- si:ch1073-172f18.2
- si:dkey-53i3.1
- dre-mir-124-4 (microRNA 124-4)
- si:dkey-29h14.11
- si:dkey-189a9.6
- ago2 (argonaute RISC catalytic component 2)
- si:ch211-105f12.3
- ago3b (argonaute RISC catalytic component 3b)
- si:dkey-235h8.1
- ago1 (argonaute RISC component 1)
- linc-mir30e-2
- si:dkey-3h23.2 (si:dkey-3h23.2)
- prkra (protein kinase, interferon-inducible double stranded RNA dependent activator)
- mir214a (microRNA 214a)

GO term: RNAi effector complex
Any protein complex that mediates the effects of small interfering RNAs on gene expression. Most known examples contain one or more members of the Argonaute family of proteins.
Identifier: GO:0031332
Parent terms: is a ribonucleoprotein complex
Child terms with annotated genes: RISC complex (22)
